Gene set: AUD GWAS log abs val p<10-6 non-intergen SNPs
Species: Homo sapiens
Database: Enrichr library Enrichr Users Contributed Lists 2020
Set type: gene lists contributed by users
Resource: https://maayanlab.cloud/Enrichr

Genes (71):
ABI3BP, ACTG2, ALDH2, ANKRD44, ANKS1A, ANXA13, AOX3P, ASB13, B3GALT5, CLCN4, CMTM8, CNTN5, CSMD3, DCC, EIF4E, ERAP1, ERC2, ESR1, FAM114A1, FAM81A, FGD5, GALNT13, GNAL, GSDMC, HPGD,
HTR1A, KALRN, KCNIP4, KCNJ6, LCT, LINGO2, LSAMP, MBNL2, METAP1, MICU3, MTTP, NCAM2, NEIL2, NR2F2, OPA3, OPCML, OXTR, PCDH15, PDLIM5, PECR, PKNOX2, POLR2E, POU2AF1, PPFIA2, PPP2R2B,
PRR5, PRSS54, RGS17, SCGB1A1, SCN1A, SDR16C5, SERINC2, SGCG, SH3BP5, SLC6A9, SP140, SP140L, SPATA13, SYNDIG1, SYT17, TARBP1, TLR6, UBL4B, WDR7, ZNF407, ZNF516
